Relations of Homo sapiens SLC25A40 in curated interaction databases, through Pathway Commons

SLC25A40 interacts with APLNR (BioGRID) [PMID 33961781]; AQP3 (BioGRID) [PMID 33961781]; ASPH (BioGRID) [PMID 33961781]; BSG (BioGRID) [PMID 33961781]; CFTR (IntAct) [PMID 26618866]; CHDH (BioGRID) [PMID 33961781]; CMTM8 (BioGRID) [PMID 33961781]; COL1A1 (BioGRID) [PMID 33961781]; COX15 (BioGRID) [PMID 32877691]; DNAJA3 (BioGRID) [PMID 33957083]; DNAJC28 (BioGRID) [PMID 33957083]; E2F1 (BIND) [PMID 12808131]; ESR1 (IntAct/BioGRID) [PMID 31527615]; ESR2 (BioGRID) [PMID 29509190]; FAM174A (BioGRID) [PMID 33961781]; FFAR1 (BioGRID) [PMID 33961781]; GP9 (BioGRID) [PMID 33961781]; GPBAR1 (BioGRID) [PMID 33961781]; GPR182 (BioGRID) [PMID 33961781]; GPR45 (BioGRID) [PMID 33961781]; GPR55 (BioGRID) [PMID 33961781]; HLA-DRA (BioGRID) [PMID 33961781]; HNF4A (BIND) [PMID 14988562]; IMPDH1 (BioGRID) [PMID 33961781]; ISLR (BioGRID) [PMID 26186194].
SLC25A40 interacts with IST1 (BioGRID) [PMID 33961781]; ITLN1 (BioGRID) [PMID 33961781]; LRRC25 (BioGRID) [PMID 33961781]; MAX (BIND) [PMID 12808131]; MCU (BioGRID) [PMID 32877691]; MFSD4A (BioGRID) [PMID 33961781]; MGARP (BioGRID) [PMID 33961781]; MYC (BIND) [PMID 12808131]; NAAA (BioGRID) [PMID 33961781]; NME3 (BioGRID) [PMID 33961781]; OPALIN (BioGRID) [PMID 33961781]; POTEF (BioGRID) [PMID 33961781]; PRSS50 (BioGRID) [PMID 33961781]; RAMP2 (BioGRID) [PMID 33961781]; SH2D3C (IntAct/BioGRID) [PMID 31980649]; SLC1A1 (BioGRID) [PMID 33961781]; SLC22A4 (BioGRID) [PMID 33961781]; SLC2A8 (BioGRID) [PMID 33961781]; STARD3NL (BioGRID) [PMID 33961781]; SURF1 (BioGRID) [PMID 32877691]; TAF1 (BIND) [PMID 12808131]; THTPA (BioGRID) [PMID 33961781]; TMEM150A (BioGRID) [PMID 33961781]; TMEM184A (BioGRID) [PMID 33961781]; TMPRSS5 (BioGRID) [PMID 33961781].
SLC25A40 interacts with TNFSF8 (BioGRID) [PMID 33961781]; TRAF3 (BioGRID) [PMID 34745083]; VIPR1 (BioGRID) [PMID 33961781].